Term: ICD10:E31
Species: Homo sapiens
Database: DISEASES (Jensen lab), knowledge channel; confidence from 1 to 5

Genes annotated directly (1):
- AIRE (autoimmune regulator): confidence 5, MedlinePlus

Genes annotated directly: confidence 2, AmyCo (6):
- ACTB (actin beta)
- ACTG1 (actin gamma 1)
- KRT1 (keratin 1)
- KRT14 (keratin 14)
- KRT5 (keratin 5)
- LGALS7 (galectin 7)
